Organism: Homo sapiens
Source: Rat Genome Database disease ontology annotations
Evidence codes: EXP inferred from experiment; IAGP association of genotype and phenotype; IEP expression pattern

Genes annotated directly (8):
- HLA-DQA1 (major histocompatibility complex, class II, DQ alpha 1): susceptibility, IAGP PMID:11835809
- HLA-DQB1 (major histocompatibility complex, class II, DQ beta 1): IAGP PMID:17605936 | susceptibility, IAGP PMID:19176112
- HLA-DRB1 (major histocompatibility complex, class II, DR beta 1): IAGP PMID:10527396; IAGP PMID:15603876 | susceptibility, IAGP PMID:20216938; IAGP PMID:9548078
- IFNA2 (interferon alpha 2): EXP from CTD PMID:14633182
- IFNG (interferon gamma): IEP PMID:21334264
- ITGB2 (integrin subunit beta 2): IEP PMID:21297967
- STAT4 (signal transducer and activator of transcription 4): IAGP PMID:20438790
- TNF (tumor necrosis factor): IEP PMID:21334264

Disease: Vogt-Koyanagi-Harada disease
An autoimmune disease that is caused by T helper cell mediated autoimmune attack of melanocytes resulting in inflammation of the inside of the eye, whitening of hair, skin pigment loss, and meningitis.
Identifier: DOID:12297
Synonyms: Harada's disease; uveomeningoencephalitic syndrome; uveomeningoencephalitides; Uveomeningoencephalitis; VKH Syndrome; VKH Syndrome (Vogt Koyanagi Harada)
Parent terms: is a autoimmune disease of skin and connective tissue; is a uveitis; is a syndrome; is a autoimmune disease of the nervous system
